Organism: Homo sapiens
Source: ChEA3 tissue library, prostate
Content: genes co-expressed with the factor in samples of this tissue

Co-expressed genes (300):
AC013461.1, RAB31, AGFG1, CPM, CLIP4, MDFIC, ZBTB38, PALM2AKAP2, SHISAL1, ECHDC1, NAMPTP1, FGD6, EDIL3, SCRN1, MAP4K5, CDK17, CCDC88A, PHLDB2, LMO3, SWAP70, FMNL2, RPL36AP15, GCLC, ANXA4, RP3-407E4.4,
EPDR1, KLHL5, DPY19L1, UGCG, KCNQ3, ZNF655, CRIM1, GLS, MFF, OSMR, SOS2, PAM, CHST15, PAK1, ERAP2, PTGES, MTRR, SNTB1, AFAP1, WWC2, SLC6A6, MAP3K7, LGSN, MYOF, ICE1,
RBMS2, PROS1, ARHGAP5, RBMS1, POGLUT3, RICTOR, TFCP2, MOB1A, CACNG6, NNT, ZNF572, SLFN11, KBTBD2, AHNAK2, AKR1E2, ATP10D, IQGAP1, SLFN12, PTGR1, TEAD1, WAPL, SPTBN1, DOCK11, PBX3, CPVL,
STK24, SEPTIN10, ERAP1, UQCC1, EXOC6B, RNF170, GNAQ, NHS, PTPN12, SFMBT2, KLRF1, NIPBL, PTPN14, PIBF1, ALDH3B1, SGCE, OSBPL3, CTSA, USP44, CELF2, AP3B1, SMC6, DSE, TMEM215, WFDC10B,
ARPIN, NAB1, MAP4K3, GALC, TMLHE, KIRREL1, CHMP1B, CT83, SOS1, WFDC13, ETS1, HRH1, UGDH, TRPC1, PAPLN, RBFOX2, FBXO17, ZNF560, PARP6, CAPN2, NAPSA, ABTB3, MIB1, CTSL, CCDC82,
SFTA3, MITF, VAPA, HTATIP2, CD99L2, CERCAM, STK17A, SLF2, HMG20A, TLR6, CNTRL, CYP2S1, CCSER2, SSH1, BACH1, PRTFDC1, ANKRD33B, NXN, PDE8A, RNMT, GNAL, RP11-686D22.3, MEGF9, NCOA3, ACSL4,
COCH, PIK3CA, FGF2, HEATR5A, EXT1, NFE2L2, NNMT, EML4, MBNL1, LPGAT1, PTPN1, FBXO11, LHFPL2, SLC25A21, ARL4A, MAN2A1, SAV1, ELK3, LIMA1, WWTR1, CNTNAP1, ZNRF2, ANXA3, SLFN13, UBASH3B,
LHFPL4, PNMA2, EPAS1, EID3, RAP1B, TRIP12, HORMAD2, TIPARP, ANXA2, ITCH, APBB2, PELI1, PTBP3, CAST, PPP4R1, PSMD5, TGM2, DST, B3GNT5, SMARCA1, DOCK5, SHC1, PTPRE, CCDC71L, TRIO,
EFR3A, SYT12, BRWD3, ETV5, POPDC3, SP140L, IL6ST, MCC, TMOD3, PLEKHG4B, AKR1B1, MSH2, MXRA7, GPAT3, ANTXR1, PRKD3, SFTPB, DZIP3, SUSD1, CABYR, SP100, PRSS12, RAB34, RASGEF1A, DLC1,
DIS3, RP11-54D18.2, GNB5, GFPT2, SLC46A3, TPBG, NKX2-4, CCDC68, CEMIP, RNF217, ABCC3, SEMA4B, CD109, UGP2, CD24, USP34, FHOD3, FHL2, ICAM1, L3MBTL4, PPP4R3B, ESYT2, YWHAEP7, VEZF1, CAMK1D,
CDC14B, NQO1, SERTAD2, PLSCR4, ERLIN1, CPNE8, SETX, TEX10, TGFBR2, MTND4P12, RHOQ, RASAL2, CTSB, EHBP1, MYO3A, ABCA1, ATL2, PPP1R18, LGALS3, SNX9, RUNX1, ARSJ, CAVIN1, BCAT1, TGOLN2,
NUMB, VWA7, CAB39, KIF13A, SMOX, MBIP, PARP14, AMOTL2, ADAM17, RNF216, RBBP8, EPB41L2, ZNF22, RP11-443P15.2, DMKN, CPD, PTAR1, ZNF594, CYBRD1, KCTD9, ARL14EPL, AKR1C3, PLOD2, OTUD4, RNF212

Transcription factor: NR3C1 (nuclear receptor subfamily 3 group C member 1)
